Organism: Mus musculus
Source: Gene Ontology annotations
Aspect: biological process
Evidence codes: IBA biological aspect of ancestor; IDA direct assay; IEA electronic annotation; IGI genetic interaction; IMP mutant phenotype; ISO sequence orthology; ISS sequence or structural similarity

Genes annotated directly (11):
- Igtp (interferon gamma induced GTPase): involved in, IDA PMID:21981022
- Akt2 (Akt serine/threonine kinase 2): involved in, IDA PMID:21954288; IEA
- Nck2 (non-catalytic region of tyrosine kinase adaptor protein 2): involved in, IGI with Nck1 PMID:14676213; IBA; IEA
- Akt1 (Akt serine/threonine kinase 1): involved in, IDA PMID:21954288; IEA
- Hspa5 (heat shock protein family A (Hsp70) member 5): involved in, IEA; ISO
- Nck1 (non-catalytic region of tyrosine kinase adaptor protein 1): involved in, IGI with Nck2 PMID:14676213; IBA; IEA; ISO
- Ddrgk1 (DDRGK domain containing 1): involved in, IMP PMID:30842412
- Abca7 (ATP-binding cassette, sub-family A member 7): involved in, IMP (occurs in neuron) PMID:27030769
- Akt3 (Akt serine/threonine kinase 3): involved in, IDA PMID:21954288; IEA
- Ptpn1 (protein tyrosine phosphatase, non-receptor type 1): involved in, IMP (occurs in pancreas) PMID:21216966; IBA; IEA; ISO
- Atad3a (ATPase family, AAA domain containing 3A): involved in, ISS; IEA

GO term: negative regulation of PERK-mediated unfolded protein response
Any process that stops, prevents or reduces the frequency, rate or extent of the PERK-mediated unfolded protein response.
Identifier: GO:1903898
Synonyms: down regulation of endoplasmic reticulum unfolded protein response; PERK signaling; down regulation of PERK branch of UPR; down regulation of PERK-mediated unfolded protein response; down regulation of PKR-like ER kinase signal transduction; down regulation of UPR signaling by PERK stress sensor; down-regulation of endoplasmic reticulum unfolded protein response; PERK signaling
Parent terms: is a negative regulation of endoplasmic reticulum unfolded protein response; is a regulation of PERK-mediated unfolded protein response
Regulates: negatively regulates PERK-mediated unfolded protein response
